Organism: Caenorhabditis elegans
Source: Gene Ontology annotations
Aspect: biological process
Evidence codes: IEA electronic annotation

Genes annotated directly (2):
- asd-2 (K Homology domain-containing protein;RNA-binding protein asd-2): involved in, IEA
- gld-1 (Female germline-specific tumor suppressor gld-1): involved in, IEA

Further genes annotated to more specific terms (119):
alg-1, alg-2, asd-1, B0280.17, C35D6.4, ccch-1, ccch-2, ccch-5, ccdc-55, ccf-1, ccr-4, cdk-11.1, cdk-11.2, cid-1, csr-1, D1037.1, daz-1, dcap-2, dcs-1, dct-13, disl-2, dlk-1, E02D9.1, etr-1, exc-7,
F38C2.7, F43E2.1, F43H9.3, F54D1.1, fask-1, fox-1, fubl-1, fubl-2, fubl-3, fubl-4, gla-3, hrpk-1, hrpk-2, imph-1, K07H8.9, larp-1, let-711, lsm-1, mak-2, meic-1, mett-10, mex-1, mex-5, mex-6, mfap-1,
mina-1, moe-3, mps-1, nova-1, nrde-2, ntl-11, ntl-2.1, ntl-2.2, ntl-3, ntl-4, ntl-9, nyn-3, oma-1, oma-2, panl-2, panl-3, parn-1, patr-1, pde-12, pes-4, pie-1, pmk-3, pos-1, prg-1, pup-2,
rbd-1, rbm-25, rbm-7, rde-3, rde-8, rege-1, rha-1, rle-1, rnp-1, rnp-6, rnp-8, rpl-12, rpm-1, rsp-2, rsp-3, rsp-4, rsp-5, rsp-6, rsr-1, sex-1, smu-1, smu-2, spk-1, spn-4, sup-12,
sut-2, tent-5, tiar-1, tiar-2, tofu-7, uaf-1, unc-75, usip-1, Y116A8C.19, Y116A8C.20, Y24D9B.1, Y51H4A.13, Y57G11A.5, Y57G11C.36, Y59E9AR.2, Y59E9AR.8, Y60A9.3, Y69A2AR.32, ZC190.4

GO term: regulation of mRNA metabolic process
Any process that modulates the frequency, rate or extent of mRNA metabolic process.
Identifier: GO:1903311
Synonyms: regulation of mRNA metabolism
Parent terms: is a regulation of RNA metabolic process
Regulates: regulates mRNA metabolic process
Child terms with annotated genes: regulation of mRNA processing (51); regulation of mRNA catabolic process (71); negative regulation of mRNA metabolic process (8); positive regulation of mRNA metabolic process (56)
